SPIN3
Homo sapiens, miEAA, miRTarBase mature

microRNAs (11):
hsa-miR-124-3p, hsa-miR-1260a, hsa-miR-1260b, hsa-miR-130b-5p, hsa-miR-188-3p, hsa-miR-27a-5p, hsa-miR-3124-3p, hsa-miR-3156-3p, hsa-miR-4301, hsa-miR-6777-3p, hsa-miR-6814-5p
